Structure: PNS glial cell
Species: Drosophila melanogaster
Database: Alliance of Genome Resources curated wild-type expression
Description: Glial cell that is part of the peripheral nervous system.
Identifier: FBbt:00001320
Synonyms: peripheral glial cell
Parent terms: is a glial cell; part of peripheral nervous system
Child terms with annotated genes: exit glial cell (24); wrapping glial cell (14); PNS perineurial glial cell (4); PNS subperineurial glial cell (4); adult PNS glial cell (40); larval PNS glial cell (48); glial cell of adult antennal nerve (1); peripheral perisynaptic glial cell (1)

Genes expressed here (25):
- caps (capricious): (embryonic stage 16, in situ reporter) PMID:28305845; (embryonic stage 15, in situ reporter) PMID:28305845; 5 more
- CG10527 (uncharacterized protein): (larval stage, immunohistochemistry) PMID:20833126
- Dr (Drop): (embryonic stage 10, RNA in situ) PMID:9272951; (embryonic stage 10, in situ reporter) PMID:9272951; 2 more
- elav (embryonic lethal abnormal vision): (embryonic stage 12, immunohistochemistry) PMID:17994541
- Fas2 (Fasciclin 2): (embryonic stage 16, in situ reporter) PMID:20890296
- gcm (glial cells missing): (embryonic stage, RNA in situ) PMID:7553843; (embryonic stage, in situ reporter) PMID:7553843; 1 more
- Gli (Gliotactin): (embryonic stage, in situ reporter) PMID:7539719; (adult stage, in situ reporter) PMID:18065778; 9 more
- how (held out wings): (embryonic stage 16, immunohistochemistry) PMID:18984040
- Khc (Kinesin heavy chain): (third instar larval stage, immunohistochemistry) PMID:22649226
- Lac (Lachesin): (embryonic stage 16, in situ reporter) PMID:16682215; (embryonic stage 15, in situ reporter) PMID:16682215
- Lpin (Lipin): (third instar larval stage, immunohistochemistry) PMID:20977671
- Mes2 (Mesoderm-expressed 2): (embryonic stage 14, immunohistochemistry) PMID:17029287; (embryonic stage 15, immunohistochemistry) PMID:17029287; 4 more
- nocte (no circadian temperature entrainment): (larval stage, in situ reporter) PMID:36271407
- Nrg (Neuroglian): (embryonic stage 16, immunohistochemistry) PMID:16682215; (embryonic stage 15, immunohistochemistry) PMID:16682215
- Ntan1 (N-terminal amidohydrolase 1): (embryonic stage 16, in situ reporter) PMID:17178401
- pasi1 (pasiflora 1): (embryonic stage 16, RNA in situ) PMID:26329602
- pasi2 (pasiflora 2): (embryonic stage 16, RNA in situ) PMID:26329602
- peb (pebbled): (embryonic stage 12, immunohistochemistry) PMID:9187140
- repo (reversed polarity): (embryonic stage, in situ reporter) PMID:7926782; (embryonic stage 15, in situ reporter) PMID:11783993; 15 more
- schlank (schlank): (embryonic stage 13, immunohistochemistry) PMID:21907829; (embryonic stage 15, immunohistochemistry) PMID:21907829; 1 more
- tgo (tango): (embryonic stage 16, immunohistochemistry) PMID:21213301
- tou (toutatis): (third instar larval stage, in situ reporter)
- unc-5 (unc-5): (embryonic stage 16, RNA in situ) PMID:11719202; (embryonic stage 16, RNA in situ) PMID:20223758; 6 more
- wrapper (wrapper): (third instar larval stage, RNA in situ) PMID:9856456
- zfh1 (Zn finger homeodomain 1): (embryonic stage 14, immunohistochemistry) PMID:19745814; (embryonic stage 15, immunohistochemistry) PMID:19745814; 1 more

Further genes annotated to more specific terms (97):
- aop (anterior open)
- aos (argos)
- B-H2 (BarH2)
- Balat (Beta-alanine transporter)
- bbg (big bang)
- bdl (borderless)
- bero (belly roll)
- bi (bifid)
- CG15203 (uncharacterized protein)
- CG31676 (uncharacterized protein)
- cindr (CIN85 and CD2AP related)
- Con (Connectin)
- Cpr72Ec (Cuticular protein 72Ec)
- Crys (Crystallin)
- ct (cut)
- Dg (Dystroglycan)
- dlg1 (discs large 1)
- drpr (draper)
- E(spl)m8-HLH (Enhancer of split m8, helix-loop-helix)
- ec (echinus)
- Egfr (Epidermal growth factor receptor)
- egr (eiger)
- Fatp1 (Fatty acid transport protein 1)
- Fie (Fire exit)
- fray (frayed)
- ft (fat)
- Gga (Golgi-localized, gamma-adaptin ear containing, ARF binding protein)
- gl (glass)
- GLaz (Glial Lazarillo)
- H15 (H15)
- hbs (hibris)
- hth (homothorax)
- htl (heartless)
- Itpr (Inositol 1,4,5,-trisphosphate receptor)
- klu (klumpfuss)
- kst (karst)
- LamC (Lamin C)
- LanA (Laminin A)
- lbe (ladybird early)
- lig (lingerer)
- loco (locomotion defects)
- lz (lozenge)
- mnb (minibrain)
- moody (moody)
- morgue (modifier of rpr and grim, ubiquitously expressed)
- mri (mrityu)
- nej (nejire)
- nrv2 (nervana 2)
- Nrx-IV (Neurexin IV)
- path (pathetic)
- primo-1 (primo-1)
- primo-2 (primo-2)
- Psn (Presenilin)
- ptc (patched)
- Pura (Puratrophin-1-like)
- Rab1 (Rab1)
- Rab10 (Rab10)
- Rab11 (Rab11)
- Rab14 (Rab14)
- Rab18 (Rab18)
- Rab19 (Rab19)
- Rab2 (Rab2)
- Rab23 (Rab23)
- Rab3 (Rab3)
- Rab30 (Rab30)
- Rab35 (Rab35)
- Rab39 (Rab39)
- Rab4 (Rab4)
- Rab5 (Rab5)
- Rab6 (Rab6)
- Rab7 (Rab7)
- Rab8 (Rab8)
- Rab9 (Rab9)
- RabX1 (RabX1)
- RabX4 (RabX4)
- RabX6 (RabX6)
- rau (rau)
- rb (ruby)
- rdhB (retinol dehydrogenase B)
- retinin (retinin)
- rst (roughest)
- sdk (sidekick)
- sina (seven in absentia)
- sns (sticks and stones)
- spi (spitz)
- spin (spinster)
- stai (stathmin)
- stj (straightjacket)
- sty (sprouty)
- sv (shaven)
- svp (seven up)
- tim (timeless)
- trx (trithorax)
- ttk (tramtrack)
- w (white)
- wg (wingless)
- X11L (X11L)
